hydrolase activity, acting on carbon-nitrogen (but not peptide) bonds, in linear amides
Drosophila melanogaster, Gene Ontology annotations

Catalysis of the hydrolysis of any non-peptide carbon-nitrogen bond in a linear amide.

Identifier: GO:0016811
Parent terms: is a hydrolase activity, acting on carbon-nitrogen (but not peptide) bonds
Child terms with annotated genes: peptide-N4-(N-acetyl-beta-glucosaminyl)asparagine amidase activity (1); N-acetylglucosaminylphosphatidylinositol deacetylase activity (1); beta-alanyl-dopamine hydrolase activity (1); beta-ureidopropionase activity (1); N4-(beta-N-acetylglucosaminyl)-L-asparaginase activity (3); amidase activity (5); aminoacylase activity (6); arylformamidase activity (1); chitin deacetylase activity (4); glutaminase activity (4); N-acetylglucosamine-6-phosphate deacetylase activity (1); N-acetylmuramoyl-L-alanine amidase activity (6); N-acylsphingosine amidohydrolase activity (1); fatty acid amide hydrolase activity (5); pantetheine hydrolase activity (3); beta-alanyl-histamine hydrolase activity (1); protein deglycase activity (2); peptide deformylase activity (2); adenosine 5'-monophosphoramidase activity (3); biotinidase activity (1); omega-amidase activity (1); protein-N-terminal glutamine amidohydrolase activity (1); deaminated glutathione amidase activity (1); histone deacetylase activity, hydrolytic mechanism (5); protein asparagine deamidase activity (2)
Aspect: molecular function
Evidence codes: IEA electronic annotation

Genes annotated directly: enables, IEA (9):
- CG8132 (uncharacterized protein)
- Btnd (Biotinidase)
- tun (tungus)
- CG32750 (uncharacterized protein)
- CG4372 (uncharacterized protein)
- CG10474 (uncharacterized protein)
- CG32751 (uncharacterized protein)
- NitFhit (Nitrilase and fragile histidine triad fusion protein)
- vanin-like (vanin-like)

Further genes annotated to more specific terms (51):
- CG6465 (uncharacterized protein)
- CG1827 (uncharacterized protein)
- Cda9 (Chitin deacetylase-like 9)
- CG17110 (uncharacterized protein)
- PGRP-SC1a (Peptidoglycan recognition protein SC1a)
- PGRP-SC2 (Peptidoglycan recognition protein SC2)
- Naam (Nicotinamide amidase)
- PGRP-SC1b (Peptidoglycan recognition protein SC1b)
- t (tan)
- ChLD3 (Chitin and LDLR binding deacetylase 3)
- HDAC4 (Histone deacetylase 4)
- CG17065 (uncharacterized protein)
- HDAC6 (Histone deacetylase 6)
- Nadsyn (NAD synthetase)
- HDAC11 (Histone deacetylase 11)
- CG17109 (uncharacterized protein)
- CG7910 (uncharacterized protein)
- CG5112 (uncharacterized protein)
- PGRP-SB1 (Peptidoglycan recognition protein SB1)
- PIG-L (Phosphatidylinositol glycan anchor biosynthesis class L)
- HINT1 (histidine triad nucleotide binding protein 1)
- CG7860 (uncharacterized protein)
- CG31373 (uncharacterized protein)
- CG6738 (uncharacterized protein)
- CG34015 (uncharacterized protein)
- Pngl (PNGase-like)
- CG6726 (uncharacterized protein)
- CG6428 (uncharacterized protein)
- PGRP-SB2 (Peptidoglycan recognition protein SB2)
- CG8839 (uncharacterized protein)
- CG7900 (uncharacterized protein)
- Cda5 (Chitin deacetylase-like 5)
- dj-1beta (dj-1beta)
- DJ-1alpha (DJ-1alpha)
- CG6733 (uncharacterized protein)
- KFase (Kynurenine formamidase)
- Ntan1 (N-terminal amidohydrolase 1)
- GatA (Glutamyl-tRNA amidotransferase, subunit A)
- CG5191 (uncharacterized protein)
- HDAC3 (Histone deacetylase 3)
- r (rudimentary)
- GLS (Glutaminase)
- pyd3 (pyd3)
- CG15362 (uncharacterized protein)
- CDase (Ceramidase)
- CG8526 (uncharacterized protein)
- PGRP-LB (Peptidoglycan recognition protein LB)
- HDAC1 (Histone deacetylase 1)
- CG31278 (uncharacterized protein)
- Tasp1 (Taspase 1)
- serp (serpentine)
